polycythemia
Saccharomyces cerevisiae S288C, Alliance of Genome Resources disease annotations

A bone marrow disease characterized by an increased number of red blood cells in the bloodstream resulting in thicker blood and reduced blood flow.

Identifier: DOID:8432
Synonyms: erythrocythemia; erythrocytoses; Erythrocytosis; polycythemias
Parent terms: is a bone marrow disease; is a hematopoietic system disease
Child terms with annotated genes: hypermanganesemia with dystonia 1 (2); primary polycythemia (4)
Evidence codes: IEA electronic annotation

Associated genes (2):
- GAT1 (Gat1p): marker via orthology, IEA based on Gata1 (Rno)
- GZF3 (Gzf3p): marker via orthology, IEA based on Gata1 (Rno)

Further genes annotated to more specific terms (6):
- GLR1 (glutathione-disulfide reductase GLR1)
- GPM1 (phosphoglycerate mutase GPM1)
- GPM3 (phosphoglycerate mutase family protein GPM3)
- GPM2 (phosphoglycerate mutase family protein GPM2)
- ZRC1 (Zn(2+) transporter ZRC1)
- COT1 (metal cation transporter COT1)
